replication fork (GO:0005657)
Caenorhabditis elegans, WormEnrichr library GO Cellular Component GeneRIF Predicted zscore

Set type: genes predicted for the term from their co-expression with genes already linked to it

Genes (200):
aap-1 ani-1 ani-2 apc-1 apc-17 aspm-1 athp-1 athp-2 atl-1 atm-1 B0001.2 B0511.12 bath-19 bath-34 bath-7 bltp-2 bmk-1 brf-1 btf-1 C16A11.3 C16A11.4 C27F2.7 C28A5.1 C30G12.6 C32D5.10
C50B6.3 C50F2.2 capg-1 cdt-2 ced-9 cep-1 chk-1 citk-2 cku-70 clk-2 clsp-1 coh-4 cye-1 cyk-4 D1044.6 dcr-1 dna-2 dnsn-1 dog-1 dscc-1 duo-1 duo-3 ect-2 ego-1 ekl-6
emb-5 exo-1 F01G4.4 F26G1.1 F52C6.3 F54D10.4 F54E12.2 F57C9.4 fan-1 fcd-2 gei-6 glp-1 gon-4 gsox-1 H04D03.2 hcp-1 hcp-2 hcp-4 hcp-6 herd-1 heri-1 him-1 hira-1 hrpk-2 hsr-9
htp-3 icp-1 ints-2 ints-4 isw-1 K05C4.4 K11H3.4 K12D12.5 klp-18 klp-19 knl-2 lem-4 lex-1 lin-54 lotr-1 M01F1.8 M116.5 mat-1 mcm-10 mel-28 mes-4 met-2 mip-2 morc-1 mre-11
msh-2 msh-5 msh-6 mtr-4 mut-7 nefr-1 nfi-1 nmy-2 nop-1 nos-1 npp-10 npp-14 npp-15 npp-21 npp-3 npp-6 npp-8 nrde-1 orc-1 orc-4 pid-5 pig-1 plk-1 pola-1 pold-1
pole-1 polq-1 ppm-1.D pqn-59 puf-8 R06C7.2 R119.1 R11D1.1 rad-50 rad-54.L rcor-1 rga-3 rha-1 rmh-1 rod-1 rpap-2 rrf-3 rsa-2 rtel-1 scc-1 scc-3 sep-1 set-14 set-5 sftb-1
sgo-1 sin-3 smc-3 smc-4 smc-5 smc-6 smgl-2 snpc-4 spd-1 spd-5 spdl-1 spr-5 srgp-1 sumv-1 swsn-7 T07C4.3 T23H2.3 T26A5.2 tbcd-1 tbck-1 thoc-2 tim-1 top-2 trr-1 ubr-5
ulp-2 usp-48 W09D6.1 wago-1 wee-1.3 wrn-1 xpc-1 xpf-1 Y119C1A.1 Y35H6.3 Y37H2A.18 Y48G1C.8 Y53C10A.1 Y53F4B.9 Y57A10A.1 Y57A10A.31 Y57A10A.4 ythc-2 zen-4 zim-3 ZK809.5 ztf-18 ztf-20 ztf-8 zyg-9
